Emphysema
Homo sapiens, Enrichr library PheWeb 2019

Set type: genes mapped to variants associated with a trait
Resource: http://pheweb.sph.umich.edu/

Genes (31):
AC016251.1, ADAMTS10, ADRA2C, AGBL1, ARL15, C1orf220, COX10, CSMD1, DMRTA1, FETUB, G6PC1, GNB1L, GPATCH1, JAKMIP1, KIF1A, MN1, NACC2, NOVA1, OR9Q1, OTOP1, PHF7, PTPRT, RALGPS2, SDHAF4, SLC24A2,
ST3GAL1, TEX35, TRIM61, TXNRD2, USP15, USP34
